Hyaloperonospora arabidopsidis: curated Gene Ontology annotations
Source: UniProt-GOA
Evidence codes: EXP inferred from experiment

extracellular region (cellular component, GO:0005576)
- ATR13 (Avirulence protein ATR13): located in, EXP PMID:22194684

host cell cytoplasm (cellular component, GO:0030430)
- ATR13: located in, EXP PMID:22194684

host cell nucleus (cellular component, GO:0042025)
- ATR13: located in, EXP PMID:22194684

effector-mediated perturbation of host innate immune response by symbiont (biological process, GO:0140404)
- ATR13: involved in, EXP PMID:22194684
